Organism: Drosophila melanogaster
Source: FlyEnrichr library GO Biological Process 2018
Set type: genes annotated to a Gene Ontology biological process

Genes (23):
Smurf, dco, Cul4, Fbw5, SAK, Su(var)2-10, Apc, CG4238, l(2)gd1, CkIalpha, Lon, Apc2, Su(dx), Nedd4, ctrip, gus, rpr, Fsn, pic, sgg, Bdbt, Hecw, Oda

Set: regulation of protein catabolic process (GO:0042176)
